# Endogenous depression

Organism: Homo sapiens
Source: DisGeNET, curated associations
Class: Mental or Behavioral Dysfunction

Associated genes (46):
- DISC1 (DISC1 scaffold protein): score 0.50; CTD; 1 papers
- TPH2 (tryptophan hydroxylase 2): score 0.50; CTD; 1 papers
- CRH (corticotropin releasing hormone): score 0.31; CTD; 2 papers
- POMC (proopiomelanocortin): score 0.31; CTD; 1 papers
- ADORA2A (adenosine A2a receptor): score 0.30; CTD; 1 papers
- ALB (albumin): score 0.30; CTD; 1 papers
- APP (amyloid beta precursor protein): score 0.30; PSYGENET; 1 papers
- BDNF (brain derived neurotrophic factor): score 0.30; CTD; 2 papers
- CNR2 (cannabinoid receptor 2): score 0.30; CTD; 1 papers
- CREBBP (CREB binding lysine acetyltransferase): score 0.30; PSYGENET; 1 papers
- CSF3 (colony stimulating factor 3): score 0.30; CTD; 1 papers
- DRD5 (dopamine receptor D5): score 0.30; CTD; 1 papers
- ACSL4 (acyl-CoA synthetase long chain family member 4): score 0.30; CTD; 1 papers
- FGF2 (fibroblast growth factor 2): score 0.30; CTD; 1 papers
- FGFR1 (fibroblast growth factor receptor 1): score 0.30; CTD; 1 papers
- FTH1 (ferritin heavy chain 1): score 0.30; CTD; 1 papers
- FTL (ferritin light chain): score 0.30; CTD; 1 papers
- GLO1 (glyoxalase I): score 0.30; CTD; 1 papers
- GNAS (GNAS complex locus): score 0.30; PSYGENET; 1 papers
- GNB1 (G protein subunit beta 1): score 0.30; CTD; 1 papers
- NR3C1 (nuclear receptor subfamily 3 group C member 1): score 0.30; CTD; 1 papers
- GSK3A (glycogen synthase kinase 3 alpha): score 0.30; CTD; 1 papers
- GSK3B (glycogen synthase kinase 3 beta): score 0.30; CTD; 2 papers
- HTR7 (5-hydroxytryptamine receptor 7): score 0.30; CTD; 1 papers
- IFNA2 (interferon alpha 2): score 0.30; CTD; 4 papers
- IL6 (interleukin 6): score 0.30; CTD; 1 papers
- KCNK2 (potassium two pore domain channel subfamily K member 2): score 0.30; CTD; 1 papers
- MIF (macrophage migration inhibitory factor): score 0.30; CTD; 1 papers
- MTHFR (methylenetetrahydrofolate reductase): score 0.30; CTD; 1 papers
- NOS1 (nitric oxide synthase 1): score 0.30; CTD; 1 papers
- NPY (neuropeptide Y): score 0.30; CTD; 2 papers
- NPY1R (neuropeptide Y receptor Y1): score 0.30; CTD; 1 papers
- PDCD2 (programmed cell death 2): score 0.30; PSYGENET; 1 papers
- PON1 (paraoxonase 1): score 0.30; CTD; 1 papers
- RELN (reelin): score 0.30; CTD; 1 papers
- PTGS2 (prostaglandin-endoperoxide synthase 2): score 0.30; CTD; 1 papers
- S100A10 (S100 calcium binding protein A10): score 0.30; CTD; 1 papers
- SELP (selectin P): score 0.30; CTD; 1 papers
- SLC6A4 (solute carrier family 6 member 4): score 0.30; CTD; 4 papers
- SNAP25 (synaptosome associated protein 25): score 0.30; CTD; 1 papers
- SOD1 (superoxide dismutase 1): score 0.30; CTD; 1 papers
- TG (thyroglobulin): score 0.30; CTD; 1 papers
- PDCD6 (programmed cell death 6): score 0.30; PSYGENET; 1 papers
- CADM1 (cell adhesion molecule 1): score 0.30; CTD; 1 papers
- GHRL (ghrelin and obestatin prepropeptide): score 0.30; CTD; 1 papers
- DIXDC1 (DIX domain containing 1): score 0.30; CTD; 1 papers

UMLS: C0011573
